20086245-Table2b
Homo sapiens, Harmonizome dataset GeneSigDB Published Gene Signatures

Study: PMID:20086245
Link: http://genesigdb.org/genesigdb/signaturedetail.jsp?signatureId=20086245-Table2b
Set type: PubMedID
Association: gene-PubMedID associations by PubMedID of publication reporting gene signature
Measurement: association by data aggregation

Genes (20):
- MIR124-1 (microRNA 124-1)
- MIR155 (microRNA 155)
- MIR17 (microRNA 17)
- MIR210 (microRNA 210)
- MIR302C (microRNA 302c)
- MIR323B (microRNA 323b)
- MIR325 (microRNA 325)
- MIR326 (microRNA 326)
- MIR328 (microRNA 328)
- MIR342 (microRNA 342)
- MIR345 (microRNA 345)
- MIR361 (microRNA 361)
- MIR362 (microRNA 362)
- MIR367 (microRNA 367)
- MIR369 (microRNA 369)
- MIR372 (microRNA 372)
- MIR373 (microRNA 373)
- MIR374A (microRNA 374a)
- MIR375 (microRNA 375)
- MIR433 (microRNA 433)
